Organism: Homo sapiens
Source: LncTarD

Positively regulated targets (5):
- BCL2 (BCL2 apoptosis regulator): Multiple myeloma, ceRNA(miR-15a;miR-16), cell proliferation(+);apoptosis process(-); PMID 30409700
- CCND1 (cyclin D1): Colorectal cancer, ceRNA(miR-593-5p), cancer progression(+);chemosensitivity(-);cell proliferation(+);cell migration(+);cell invasion(+); PMID 31972361
- ITGB3 (integrin subunit beta 3): Breast cancer, ceRNA(miR-30a-5p), cell migration(+);cell invasion(+);AKT signaling pathway(+); PMID 30623482
- LRIG2 (leucine rich repeats and immunoglobulin like domains 2): Hepatocellular carcinoma, ceRNA(miR-149-5p), cell proliferation(+);cell migration(+);cell invasion(+); PMID 30879766
- TOP2A (DNA topoisomerase II alpha): Malignant glioma, ceRNA(miR-411-5p), tumorigenesis(-); PMID 28368417

Negatively regulated targets (5):
- DCAF11 (DDB1 and CUL4 associated factor 11): Renal cell carcinoma, ceRNA(miR-942), cell proliferation(+);chemoresistance(+); PMID 31545458
- KDM1A (lysine demethylase 1A): Gastric cancer, cell proliferation(+);cancer progression(+);apoptosis process(-); PMID 31858544
- METAP1 (methionyl aminopeptidase 1): Renal cell carcinoma, ceRNA(miR-942), cell proliferation(+);chemoresistance(+); PMID 31545458
- miR-30a-5p: Osteoarthritis, cancer progression(+);cell proliferation(+);cell cycle(+);inflammatory response(+); PMID 32155130
- SALL1 (spalt like transcription factor 1): Renal cell carcinoma, ceRNA(miR-942), cell proliferation(+);chemoresistance(+); PMID 31545458

Regulator (lncRNA or gene): LINC00461 (MIR9-2 host gene)
